Organism: Homo sapiens
Source: ChEA3 tissue library, fibroblast
Content: genes co-expressed with the factor in samples of this tissue

Co-expressed genes (300):
SPN IKZF3 RPS6KA5 FAM221A RP11-307A17.2 KLRD1 CA5A FCAR FAM227A HELB KCNB1 TCF23 C2orf81 KIR3DX1 ACOT11 CATSPERG TSLIG3C NOS1 PCDHA4 MPV17L RP5-1000K24.2 ZBTB8B ZNF665 AC110926.4 CCDC122
PIGR PLIN5 AC016712.1 ABCA13 ZNF674 VAV1 DCDC1 HAMP SPATA6L CFAP92 CYP1A2 RNF125 AC156455.2 ZNF506 PRRG4 ATP10B EYS CRX LRRC57 SLC26A8 PPP5D1P SLFN12L CFAP69 CEACAM22P CCDC30
REXO1L1P MYLK3 CHST6 MTCO1P25 ZNF713 ZC3H12D HERC2P8 CTCFL PSPN NCMAP RP11-153M7.3 C4orf36 C4BPB ZNF556 CCDC125 HERC2P5 ATP1A4 CFAP97D1 MAB21L3 SERPINA10 CFAP107 FRRS1L NPFFR1 ACBD7 MCF2L2
ZNF383 TCAF2 COL28A1 SACK1F NLRP12 ZNF785 TNFRSF9 IYD DNAAF1 NIBAN3 CCL22 SV2C FCRL2 PDE6A RP11-586D19.1 CLEC7A TRIM73 YWHAQP5 ASPA MEFV MRPS17P1 HINFP INTU ANKRD36BP2 LRG1
UNC13C PGM5P2 GYG2P1 FAM153B VENTXP4 CNKSR3 L2HGDH ZBTB25 ZNF169 CCDC88B ZNF8 SLC52A1 CR1 PAAF1 POU2AF1 ATP6V0D2 WHAMMP2 AKR1B15 SLC14A2 MYO1F NWD1 ZC3H11D XKR9 RASGRP4 PTPN3
TMEM266 RPS6KL1 RDH13 SH2D3A PKD1L2 RP11-382D8.5 RP1L1 OPRD1 ZFP14 TERB1 ABHD1 ZNF844 INO80C TMEM105 ARL11 CTC-281F24.3 FAM228B BORCS8 ETF1P2 ACAP1 INPP5B RP11-551L14.4 FAM47E PTCHD1 MS4A7
CARD14 NOTCH4 STAP2 FSIP2 TMEM212 PRR19 RPS6P20 HTN1 CATSPERB MPIG6B CFAP221 RP11-583F2.1 RP11-536C10.3 ODCP CD84 LAIR1 C5AR1 SLC13A5 MANSC1 LY9 CREG2 C15orf40 RP11-44F14.1 TAF8 ADGRF1
AGO3 GADL1 ZNF843 CCDC198 WDPCP ZNF37BP SYTL1 CA6 LINC02210 FBXW10 GLIPR1L2 STRC WHAMMP3 CTB-134H23.3 NOPCHAP1 RP11-74M13.4 DNAH2 ZBTB8A STMND1 UGT1A1 C5AR2 LRTOMT TOGARAM2 RASSF6 AL353898.1
LILRB1 ANKLE1 SLC25A16 ZNF891 RP5-1198O20.5 PRAM1 MGAT4C HCAR1 AP1S3 C2orf92 DRC8 MDM4 ACSL6 DHODH ADGRG2 ATP9B SLC24A4 ZNF562 WNT9B METTL2B HTRA4 EPB41L4A ZNF587 RP11-124D2.7 UNC80
BDH1 MAST1 LDHAL6CP SEC14L6 NTRK3 GLRA3 FAM9C SPACA6 ADAMTSL3 RNF222 RP11-1348G14.1 CDC20B ONECUT3 GP2 IAPP RDH16 MTRFR AARD TMEM182 XPNPEP3 PLEKHD1 LINC02898 RP11-566K19.12 CACNG8 TLCD3B
PTGES3L RP11-454F8.2 ZNF431 CYP4F8 KCNG4 CIITA ACACB KYNU HLA-DQA1 AL023806.1 XKR4 DNASE1L3 SCAI RP11-515E23.1 ZNF766 ODF2L F2RL3 CRTAM AC005281.1 MORN3 DUOX1 KCNK3 ZNF471 CHST12 RRN3P1
SCIMP KLK10 CPAMD8 ACSM3 GPR82 SHE ZNF283 ELOCP33 CD22 SCAND2P ELMO1 DMAC2L FRK TTYH1 TBC1D30 SLC19A3 ATAD5 TMEM192 SFXN2 WDR97 SIGLEC8 VSIG1 LRIG2 GGT6 CDH17

Transcription factor: ZNF793 (zinc finger protein 793)
